positive regulation of artery morphogenesis
Gallus gallus, Gene Ontology annotations

Any process that activates or increases the frequency, rate or extent of artery morphogenesis.

Identifier: GO:1905653
Synonyms: positive regulation of arterial morphogenesis; positive regulation of arteriogenesis; up regulation of arterial morphogenesis; up regulation of arteriogenesis; up regulation of artery morphogenesis; up-regulation of arterial morphogenesis
Parent terms: is a positive regulation of developmental process; is a regulation of artery morphogenesis
Regulates: positively regulates artery morphogenesis
Aspect: biological process
Evidence codes: IEA electronic annotation

Genes annotated directly (1):
- AKT3 (AKT serine/threonine kinase 3): involved in, IEA
